Organism: Mus musculus
Source: Enrichr library MGI Mammalian Phenotype 2017
Set type: genes associated with a phenotype

Genes (9):
- Sftpd (surfactant associated protein D)
- Col2a1 (collagen, type II, alpha 1)
- Runx2 (runt related transcription factor 2)
- Bloc1s6 (biogenesis of lysosomal organelles complex-1, subunit 6, pallidin)
- Selenon (selenoprotein N)
- Hif1an (hypoxia-inducible factor 1, alpha subunit inhibitor)
- Apoe (apolipoprotein E)
- Phox2b (paired-like homeobox 2b)
- Scn4a (sodium channel, voltage-gated, type IV, alpha)

Set: MP:0001942 abnormal lung volume
